pyrimidine nucleobase metabolic process
Schizosaccharomyces pombe, Gene Ontology annotations

The chemical reactions and pathways involving pyrimidine nucleobases, 1,3-diazine, organic nitrogenous bases.

Identifier: GO:0006206
Synonyms: pyrimidine base metabolic process; pyrimidine base metabolism
Parent terms: is a nucleobase metabolic process; is a pyrimidine-containing compound metabolic process
Child terms with annotated genes: pyrimidine nucleobase biosynthetic process (9); cytosine metabolic process (1); uracil metabolic process (1)
Aspect: biological process
Evidence codes: IBA biological aspect of ancestor; IC inferred by curator; NAS non-traceable author statement

Genes annotated directly (5):
- SPOM_SPAC24B11.05 (pyrimidine 5'-nucleotidase): involved in, IBA
- uck2 (uracil phosphoribosyltransferase): involved in, IC
- urg2 (uracil phosphoribosyltransferase): involved in, NAS
- urk1 (uridine kinase/uracil phosphoribosyltransferase): involved in, NAS
- yfh7 (uridine kinase): involved in, IC

Further genes annotated to more specific terms (10):
arg5, cts1, SPOM_SPAC1B3.01C, SPOM_SPCC965.14C, ura1, ura2, ura3, ura4, ura5, ura6
